dimers
Homo sapiens, Harmonizome dataset GeneRIF Biological Term Annotations

Set type: biological term
Association: gene-biological term associations from literature-supported statements describing functions of genes
Measurement: association by literature curation

Genes (198):
BDKRB2, TRA, ACTA1, DLG1, MAPT, CLTC, MSH2, MPP7, F2R, PDK2, SOD3, TAP1, DDB1, CEBPG, LIN7C, UBP1, AR, MC1R, STAT3, CNGA3, IKBKB, HLA-B, NDC80, NFKB1, THRB,
CHRM1, ESR1, PIK3CG, POLH, DDR1, MAPRE3, ANGPT4, S100A9, TLR3, TNF, EGF, PIK3R1, HSPB1, HLA-G, IDE, HRAS, CD3G, GRM1, S100A8, FCGRT, TP53, XPC, TNNI3K, CDH1, S100A1,
AXIN2, FSHR, MTPN, CASP8, ATF2, CLEC1A, OPRK1, NAP1L1, UBQLN2, VWF, MT-ATP6, DDB2, LILRB2, KIR3DL2, CACNA1H, NDEL1, CD4, HES1, APOA1, POLQ, PROS1, SSTR2, IDO1, IRF3, APOA2,
ITM2B, MAPK4, F2, PNMT, RELA, CD3D, IRF5, PRKDC, RELB, CD3E, CFTR, YWHAZ, ME3, NLGN3, EGFR, LRRK2, ALAD, LGALS9, TRB, NPR1, SKAP1, IFIH1, PLAUR, ITGB1, BAK1,
MAGEA11, HSD11B1, ARNT2, CHRNA6, DNM1L, STAT5B, NPM1, STMN1, KCNN4, DISC1, GABBR1, SLC4A1, JAML, HSPB6, IRF1, BACE1, POLG, MC3R, CHRNB2, CTLA4, CSTB, ACO1, DNPEP, CCNB1, PTEN,
GP6, RETN, UCHL3, CEBPA, SRC, P4HB, CXCR2, EDEM1, LEPR, CHUK, CIB1, LHCGR, TAP2, ITK, ITGA4, ERBB4, GGPS1, NPY2R, NHEJ1, DDIT3, SRCAP, NR3C1, F2RL1, TLR8, ME1,
IGF1, STAT1, AKT1, POLK, NEWENTRY, IKBKG, TP63, TTR, S100B, PIK3R2, JUN, FOS, HBB, TRPM1, TLR2, KITLG, ICAM1, UBQLN1, PLXNC1, SEPTIN8, SOD1, SEMA7A, ACTR8, APEX1, ANGPT2,
CASP10, FAS, APP, HNP1, LRRK1, MYD88, MAPRE1, CHRNB3, HBA2, APOE, HIF1A, NPR2, CDC37L1, TSHR, CFLAR, APOBEC3G, TIAM1, KIT, CXCL8, PARN, GNAQ, ERRFI1, XRCC4
